Relations of Homo sapiens CITED2 in MSigDB transcription factor motif sets, through Pathway Commons

CITED2 has its expression controlled by CDC5L; CEBPD; ELK1 [PMID 16740701]; ETS2; FOXA1; FOXA2; FOXC1; FOXD1; FOXD3; FOXF2; FOXJ1; FOXO3 [PMID 17353275, 18158893, 21159781, 27561725]; FOXO4; FOXQ1; GABPA; GABPB2; HIF1A [PMID 9887100]; HNF1A; HNF4A; LEF1; LMO2; MAX; MECOM; MYB; MYC.
CITED2 has its expression controlled by MYOD1; NF1; PAX2; PAX8; POU1F1; POU2F1; POU3F1; REPIN1; RFX1; RXRA; SP1; SREBF1; SRF; STAT4; STAT5A; STAT6; TCF3; TFAP4; TFDP1; VSX1.